Organism: Gallus gallus
Source: Gene Ontology annotations
Aspect: biological process
Evidence codes: IEA electronic annotation

Genes annotated directly: involved in, IEA (4):
- AHR1A (aryl hydrocarbon receptor 1 alpha)
- LAG3 (lymphocyte activating 3)
- UFL1 (UFM1 specific ligase 1)
- USP5 (ubiquitin specific peptidase 5)

GO term: negative regulation of T cell mediated immune response to tumor cell
Any process that stops, prevents, or reduces the frequency, rate, or extent of a T cell mediated immune response to tumor cell.
Identifier: GO:0002841
Synonyms: down regulation of T cell mediated immune response to tumor cell; down-regulation of T cell mediated immune response to tumor cell; downregulation of T cell mediated immune response to tumor cell; negative regulation of T cell mediated immune response to tumour cell; negative regulation of T lymphocyte mediated immune response to tumor cell; negative regulation of T-cell mediated immune response to tumor cell
Parent terms: is a negative regulation of T cell mediated immunity; is a negative regulation of immune response to tumor cell; is a regulation of T cell mediated immune response to tumor cell
Regulates: negatively regulates T cell mediated immune response to tumor cell
